Organism: Homo sapiens
Source: Enrichr library Pfam InterPro Domains
Set type: genes whose proteins contain a domain or belong to a family
Resource: ftp://ftp.ebi.ac.uk/pub/databases/interpro/

Genes (17):
- CREBBP (CREB binding lysine acetyltransferase)
- MIB1 (MIB E3 ubiquitin protein ligase 1)
- SQSTM1 (sequestosome 1)
- DRP2 (dystrophin related protein 2)
- HERC2 (HECT and RLD domain containing E3 ubiquitin protein ligase 2)
- IPR000433
- MIB2 (MIB E3 ubiquitin protein ligase 2)
- UTRN (utrophin)
- DTNA (dystrobrevin alpha)
- DMD (dystrophin)
- KCMF1 (potassium channel modulatory factor 1)
- TADA2B (transcriptional adaptor 2B)
- NBR1 (NBR1 autophagy cargo receptor)
- DTNB (dystrobrevin beta)
- DYTN (dystrotelin)
- ZZZ3 (zinc finger ZZ-type containing 3)
- ZZEF1 (zinc finger ZZ-type and EF-hand domain containing 1)

Gene list: Znf ZZ
